Organism: Caenorhabditis elegans
Source: Alliance of Genome Resources disease annotations
Evidence codes: IEA electronic annotation

Associated genes (10):
- irk-3 (IRK_C domain-containing protein;Inward rectifier potassium channel C-terminal domain-containing protein): marker via orthology, IEA based on Kcnj10 (Rno)
- let-756 (Protein let-756): marker via orthology, IEA based on Fgf2 (Rno)
- mec-6 (Mechanosensory abnormality protein 6): marker via orthology, IEA based on PON1 (Hsa) | implicated via orthology, IEA based on PON1 (Hsa)
- mthf-1 (putative methylenetetrahydrofolate reductase (NADPH)): implicated via orthology, IEA based on MTHFR (Hsa)
- poml-2 (Arylesterase): implicated via orthology, IEA based on PON1 (Hsa) | marker via orthology, IEA based on PON1 (Hsa)
- poml-3 (SMP-30/Gluconolactonase/LRE-like region domain-containing protein): implicated via orthology, IEA based on PON1 (Hsa) | marker via orthology, IEA based on PON1 (Hsa)
- poml-4 (Arylesterase): implicated via orthology, IEA based on PON1 (Hsa) | marker via orthology, IEA based on PON1 (Hsa)
- srp-2 (Serpin domain-containing protein): marker via orthology, IEA based on SERPINE1 (Hsa)
- srp-8 (Serpin domain-containing protein): marker via orthology, IEA based on SERPINE1 (Hsa)
- zmp-5 (Peptidase metallopeptidase domain-containing protein): implicated via orthology, IEA based on MMP2 (Hsa)

Disease: retinal vein occlusion
Blockage of the RETINAL VEIN. Those at high risk for this condition include patients with HYPERTENSION; DIABETES MELLITUS; ATHEROSCLEROSIS; and other CARDIOVASCULAR DISEASES.
Identifier: DOID:1727
Synonyms: occlusion of retinal vein; retinal vein occlusions; retinal vein thrombosis; RVO; thrombosis of retinal vein
Parent terms: is a retinal vascular occlusion; is a Venous Thrombosis
